Organism: Homo sapiens
Source: Probes & Drugs

Targets (5):
- RORC (RAR related orphan receptor C): biochemical pActivity 4.95
- ALDH1A1 (aldehyde dehydrogenase 1 family member A1): biochemical pActivity 5.1
- NPC1 (NPC intracellular cholesterol transporter 1): biochemical pActivity 5.45
- SMN1 (survival of motor neuron 1, telomeric): biochemical pActivity 4.65
- RAB9A (RAB9A, member RAS oncogene family): biochemical pActivity 5.6

Compound: WAY-343684
